Transcription factor: ZNF750 (zinc finger protein 750)
Species: Homo sapiens
Database: ChEA3 tissue library, upper GI
Content: genes co-expressed with the factor in samples of this tissue

Co-expressed genes (300):
GRHL3, LYPD3, TACSTD2, KLK11, PGLYRP3, UGT1A7, NECTIN4, TMPRSS11A, NCCRP1, TGM1, RHOV, GJB6, CRYBG2, IL1RN, MPZL2, TRIM29, GRB7, GRHL1, A2ML1, CERS3, RAB25, RHCG, MAB21L4, ADGRF4, AQP3,
TTC22, IVL, EVPL, S100A14, DUOX1, DUOXA1, SULT2B1, MUC21, DSC2, KLK12, CRYBG1, PPL, SBSN, ADH7, PRSS27, NIBAN2, GLTP, EPHA1, S100A9, TGM3, PKP1, KRT13, SDC1, VSIG10L, RAPGEFL1,
IL36R, SLC6A1, SERPINB13, KRT4, CYSRT1, S100A16, TMPRSS11D, KLK10, GJB2, OTOP3, TMEM79, GBP6, PGD, NHERF1, PRRG4, DSG1, CEACAM7, SUSD4, TMEM154, PPP1R13L, DSG3, PTK6, PPP2R2C, C6orf132, SFN,
EPHX3, S100A2, FETUB, PROM2, EHF, KLK8, SPRR2A, SPTBN2, BHLHE40, FAT2, KLK13, GNA15, FUT3, FHIP1A, CA12, SLURP1, NLRX1, EPHA2, EPS8L1, CIMAP2, SDR16C5, CLCA2, SCNN1B, CLCA4, SERPINB1,
ATP13A4, EPGN, CEACAM1, DIO2, XG, CAPN14, TTC9, ZNF185, RNF225, TIAM1, PKP3, GPR15LG, DSC3, SACK1G, PERP, CYP4B1, FUT6, RASAL1, SACK1C, ALOX15B, KLK7, PLEKHM1, LYNX1, KLF5, CDKN2B,
SERPINB11, KRT16P1, MAL, DENND2C, HOPX, PI3, NECTIN1, CNFN, MBD2, LAD1, THEM5, TMPRSS11E, PLEKHN1, ALDH3A1, SACK1B, PRDM1, USH1G, RARG, SPRR1A, JUP, SEMA4B, ANXA1, CWH43, DSP, GSDMC,
CCDC120, CRNN, DOCK9, MXD1, GYS2, KRT33A, AC079448.1, CSTB, KRT6A, NOD2, ACP3, SDR9C7, RELCH, SLC39A2, PDZK1IP1, PLA2G3, RIPK4, KCNK7, S100A8, IKZF2, ZBTB7B, MAP3K6, GIPC1, IFFO2, EVPLL,
MPP7, IL36A, KRT15, OTOP2, TGM5, EMP1, CEACAM5, ENDOU, IPPK, SPINK5, KCTD9P1, SEMA3F, EPS8L2, SERPINB3, ABTB3, IL20RB, XDH, MINK1, SPRR2E, FAM3D, PLD1, KRT6B, RP11-81M19.3, CKMT1A, C15orf62,
RP1-20N18.4, CEACAM6, POF1B, CELSR2, TMEM184A, DSG4, CLTB, KRT32, CSTA, IL36B, RP11-61D1.2, RAB10, ALS2CL, SCEL, SERPINB12, GPR87, KRT78, KRT6C, ABLIM1, ECM1, NEBL, CALML5, KRT16P3, RP11-598D12.4, TENT5B,
TSPO, BARX2, SPRR1B, ATP12A, PTPN13, OR6C1, SLC2A7, BICD2, SCNN1A, RP11-927P21.4, TRMT112P3, RP11-757O6.6, FABP5, ITPKC, SPNS2, GABRQ, GGT6, ZBED2, AC011513.3, P2RY2, TPRG1, CELSR1, SPTBN5, PFKFB1, ERMP1,
PNLIPRP3, CES2, ARAP2, SPRR3, LINGO4, FAM110C, GJB5, SLC35C1, ARHGEF4, BCAP31P2, CTD-2165H16.3, SLC7A1, NDFIP2, PITX1, PADI1, AHNAK2, ZNF812P, LGI3, SERPINB5, PRSS22, TMPRSS4, SLPI, EYA2, TMEM54, LCN2,
ADGRF1, GALNT14, CTNND1, ERO1A, NOTCH3, DBNL, ALDH4A1, ZBTB7C, KRT79, CYP4F22, PLD2, N4BP3, GPR157, NIPAL2, WDR87, DGKA, ARHGAP40, ESRP2, H3C8, ANKRD30BP3, STRN, SPRR2D, B3GNT8, CD24, ARHGAP27
